# METRONIDAZOLE

Organism: Homo sapiens
Source: DGIdb

Targets (4):
- ALDH1A1 (aldehyde dehydrogenase 1 family member A1): DTC
- CYP3A4 (cytochrome P450 family 3 subfamily A member 4): NCI
- IL6 (interleukin 6): NCI
- TSPO (translocator protein): NCI
